GO term: response to kainic acid
Species: Homo sapiens
Database: Gene Ontology annotations
Description: Any process that results in a change in state or activity of a cell or an organism (in terms of movement, secretion, enzyme production, gene expression, etc.) as a result of a kainic acid stimulus.
Identifier: GO:1904373
Parent terms: is a response to amino acid; is a response to nitrogen compound; is a response to oxygen-containing compound
Aspect: biological process
Evidence codes: IEA electronic annotation

Genes annotated directly: involved in, IEA (4):
EIF2S1, KCNC2, LCN2, PPP1R9B
